# dilated cardiomyopathy 1H

Organism: Homo sapiens
Source: Rat Genome Database disease ontology annotations
Evidence codes: IAGP association of genotype and phenotype; IDA direct assay; IEP expression pattern

A dilated cardiomyopathy that has material basis in variation in the chromosome region 2q14-q22.

Genes annotated directly (8):
- HLA-DQA1 (major histocompatibility complex, class II, DQ alpha 1): susceptibility, IAGP PMID:10432437; IAGP PMID:15498363; IAGP PMID:15996167
- CYP11B2 (cytochrome P450 family 11 subfamily B member 2): treatment, IAGP PMID:12031704
- AIFM1 (apoptosis inducing factor mitochondria associated 1): IEP PMID:19332114
- HLA-DQB1 (major histocompatibility complex, class II, DQ beta 1): susceptibility, IAGP PMID:10432437; IAGP PMID:15996167
- ADRB3 (adrenoceptor beta 3): susceptibility, IAGP PMID:20123316
- TNF (tumor necrosis factor): severity, IEP PMID:14676433
- SLC25A4 (solute carrier family 25 member 4): IDA PMID:12056860
- TRPC5 (transient receptor potential cation channel subfamily C member 5): IEP PMID:16950785

Identifier: DOID:0110429
Synonyms: CMD1H; dilated cardiomyopathy with conduction defect
Parent terms: is a monogenic disease; is a dilated cardiomyopathy
